Organism: Homo sapiens
Source: miEAA, miRWalk GO mature

microRNAs (33):
- hsa-let-7b-5p
- hsa-let-7d-5p
- hsa-miR-1-3p
- hsa-miR-106b-3p
- hsa-miR-125b-5p
- hsa-miR-1303
- hsa-miR-155-5p
- hsa-miR-16-5p
- hsa-miR-186-5p
- hsa-miR-18a-5p
- hsa-miR-18b-5p
- hsa-miR-192-5p
- hsa-miR-193b-3p
- hsa-miR-21-5p
- hsa-miR-215-5p
- hsa-miR-218-5p
- hsa-miR-222-3p
- hsa-miR-26a-5p
- hsa-miR-26b-5p
- hsa-miR-30b-5p
- hsa-miR-32-5p
- hsa-miR-320a-3p
- hsa-miR-331-3p
- hsa-miR-34a-5p
- hsa-miR-3620-3p
- hsa-miR-421
- hsa-miR-423-3p
- hsa-miR-484
- hsa-miR-615-3p
- hsa-miR-92a-3p
- hsa-miR-92b-3p
- hsa-miR-93-3p
- hsa-miR-93-5p

microRNA set: GO0007076 mitotic chromosome condensation
